glutathione catabolic process
Xenopus laevis, Gene Ontology annotations

The chemical reactions and pathways resulting in the breakdown of glutathione, the tripeptide glutamylcysteinylglycine, which acts as a coenzyme for some enzymes and as an antioxidant in the protection of sulfhydryl groups in enzymes and other proteins.

Identifier: GO:0006751
Synonyms: glutathione breakdown; glutathione catabolism; glutathione degradation
Parent terms: is a glutathione metabolic process; is a modified amino acid catabolic process; is a sulfur compound catabolic process
Aspect: biological process
Evidence codes: IEA electronic annotation

Genes annotated directly: acts upstream of or within, IEA (9):
ggt7.L, ggt1.L, ggt7.S, XB5764007.L, chac1.L, ggt1.S, chac2.S, ggt5.L, ggt5.S
